GO term: DNA-binding transcription activator activity, RNA polymerase II-specific
Species: Candidozyma auris
Database: Gene Ontology annotations
Description: A DNA-binding transcription factor activity that activates or increases transcription of specific gene sets transcribed by RNA polymerase II.
Identifier: GO:0001228
Synonyms: RNA polymerase II transcription regulatory region sequence-specific DNA binding transcription factor activity involved in positive regulation of transcription; transcriptional activator activity, RNA polymerase II transcription regulatory region sequence-specific DNA binding
Parent terms: is a DNA-binding transcription factor activity, RNA polymerase II-specific; is a DNA-binding transcription activator activity
Aspect: molecular function
Evidence codes: IEA electronic annotation; IMP mutant phenotype

Genes annotated directly (1):
- UPC2 (Upc2p): enables, IMP PMID:38206035

Genes annotated directly: enables, IEA (5):
- B9J08_000234
- B9J08_000805
- B9J08_001300
- B9J08_002912
- B9J08_004457
